# calcium-dependent activation of synaptic vesicle fusion

Organism: Sus scrofa
Source: Gene Ontology annotations
Aspect: biological process
Evidence codes: IBA biological aspect of ancestor; IEA electronic annotation

The regulatory process by which increased cytosolic calcium levels lead to the the fusion of synaptic vesicles with the presynaptic active zone membrane by bringing primed synaptic vesicle membrane into contact with membrane presynaptic active zone membrane.

Genes annotated directly (4):
- SYT9 (synaptotagmin 9): involved in, IEA
- DOC2A (double C2 domain alpha): involved in, IBA; IEA
- DOC2B (double C2 domain beta): involved in, IBA; IEA
- SYT1 (synaptotagmin 1): involved in, IBA; IEA

Genes annotated directly: involved in, IBA (7):
SYT2, RPH3A, SYT5, DOC2G, SYT8, SYT4, SYT13

Identifier: GO:0099502
Parent terms: is a positive regulation of synaptic vesicle fusion to presynaptic active zone membrane; part of synaptic vesicle exocytosis
